ANKRD45 (Homo sapiens): relations recorded in curated interaction databases

ANKRD45 interacts with APP (BioGRID) [PMID 21832049]; HTT (IntAct) [PMID 32814053]; LHX3 (IntAct/BioGRID) [PMID 32296183]; MAGEA2 (IntAct/BioGRID) [PMID 25416956, 32296183]; MAGEA2B (IntAct/BioGRID) [PMID 25416956, 32296183]; OPTN (IntAct) [PMID 32814053]; PDIA6 (IntAct/BioGRID) [PMID 30021884]; TRIM54 (IntAct/BioGRID) [PMID 31391242].